TXLNB (Homo sapiens): relations recorded in curated interaction databases

TXLNB interacts with ATG16L1 (BioGRID) [PMID 33961781]; ATG7 (IntAct/BioGRID) [PMID 28514442, 33961781]; AXIN2 (IntAct/BioGRID) [PMID 32296183]; BTF3 (IntAct/BioGRID) [PMID 25416956]; BTF3L4 (IntAct/BioGRID) [PMID 25416956]; C18orf54 (IntAct/BioGRID) [PMID 32296183]; C1orf122 (IntAct/BioGRID) [PMID 28514442, 33961781]; CAGE1 (IntAct/BioGRID) [PMID 25416956]; CALCOCO1 (IntAct/BioGRID) [PMID 28514442, 33961781]; CBY2 (IntAct/BioGRID) [PMID 25416956]; CCDC13 (IntAct/BioGRID) [PMID 32296183]; CCDC14 (IntAct/BioGRID) [PMID 32296183]; CCDC152 (IntAct/BioGRID) [PMID 32296183]; CCDC196 (IntAct/BioGRID) [PMID 25416956, 32296183]; CCDC88B (IntAct/BioGRID) [PMID 32296183]; CCHCR1 (IntAct/BioGRID) [PMID 25416956, 29892012, 31515488, 32296183]; CDR2 (IntAct/BioGRID) [PMID 32296183]; CEP135 (IntAct/BioGRID) [PMID 28514442, 33961781]; CEP19 (IntAct/BioGRID) [PMID 32296183]; CEP57 (IntAct/BioGRID) [PMID 32296183]; CEP57L1 (IntAct/BioGRID) [PMID 25416956, 32296183]; CEP63 (IntAct/BioGRID) [PMID 25416956, 28514442, 32296183, 33961781]; CEP70 (IntAct/BioGRID) [PMID 25416956, 31515488, 32296183]; CFAP53 (IntAct/BioGRID) [PMID 32296183]; CREB1 (BioGRID) [PMID 33961781].
TXLNB interacts with CT55 (IntAct/BioGRID) [PMID 25416956, 31515488]; DCTN2 (IntAct/BioGRID) [PMID 32296183]; DEUP1 (IntAct/BioGRID) [PMID 25416956, 32296183]; DHX16 (BioGRID) [PMID 33961781]; DMAP1 (IntAct/BioGRID) [PMID 32296183]; DTNB (IntAct) [PMID 30886144]; DTNBP1 (IntAct/BioGRID) [PMID 25416956, 26186194, 28514442, 33961781]; DYDC1 (IntAct/BioGRID) [PMID 25416956, 32296183]; EXOC5 (IntAct/BioGRID) [PMID 25416956, 31515488]; FAM161A (IntAct/BioGRID) [PMID 25416956]; FAM167A (IntAct/BioGRID) [PMID 32296183]; GAS8 (IntAct/BioGRID) [PMID 32296183]; GOLGA2 (IntAct/BioGRID) [PMID 32296183]; HAUS3 (IntAct/BioGRID) [PMID 25416956]; IKBIP (BioGRID) [PMID 33961781]; KIAA1328 (IntAct/BioGRID) [PMID 32296183]; KIF18B (IntAct/BioGRID) [PMID 28514442, 33961781]; KRT13 (IntAct/BioGRID) [PMID 32296183]; KRT15 (IntAct/BioGRID) [PMID 25416956, 32296183]; KRT16 (IntAct/BioGRID) [PMID 32296183]; KRT26 (IntAct/BioGRID) [PMID 32296183]; KRT27 (IntAct/BioGRID) [PMID 32296183]; KRT34 (IntAct/BioGRID) [PMID 32296183]; KRT35 (IntAct/BioGRID) [PMID 32296183]; KRT37 (IntAct/BioGRID) [PMID 32296183].
TXLNB interacts with KRT38 (IntAct/BioGRID) [PMID 25416956, 29892012, 31515488, 32296183]; KRT39 (IntAct/BioGRID) [PMID 32296183]; KRT6A (IntAct/BioGRID) [PMID 32296183]; KRT75 (IntAct/BioGRID) [PMID 32296183]; LAMC1 (IntAct/BioGRID) [PMID 28514442, 33961781]; LPXN (IntAct/BioGRID) [PMID 25416956]; LURAP1 (IntAct/BioGRID) [PMID 25416956, 31515488, 32296183, 33961781]; LZTS1 (IntAct/BioGRID) [PMID 32296183]; MAX (BioGRID) [PMID 33961781]; MBIP (IntAct/BioGRID) [PMID 25416956, 31515488, 32296183]; MED4 (IntAct/BioGRID) [PMID 28514442, 32296183, 33961781]; MEOX2 (BioGRID) [PMID 32296183]; MNS1 (IntAct/BioGRID) [PMID 32296183]; NEFL (BioGRID) [PMID 25416956]; NF2 (IntAct/BioGRID) [PMID 32296183]; NMI (IntAct/BioGRID) [PMID 25416956, 32296183]; ODAD3 (IntAct/BioGRID) [PMID 25416956]; PHLDB2 (BioGRID) [PMID 33961781]; PRKN (BioGRID) [PMID 35256949]; SIKE1 (IntAct/BioGRID) [PMID 32296183]; SNAPC5 (IntAct/BioGRID) [PMID 32296183]; SOX13 (IntAct/BioGRID) [PMID 32296183]; SPDL1 (IntAct/BioGRID) [PMID 28514442, 33961781]; STMN3 (IntAct/BioGRID) [PMID 32296183]; STX1A (IntAct/BioGRID) [PMID 15184072, 24722188].
TXLNB interacts with STX4 (BioGRID) [PMID 15184072]; TADA3 (IntAct/BioGRID) [PMID 32296183]; TBK1 (IntAct/BioGRID) [PMID 28514442]; TCL1A (IntAct/BioGRID) [PMID 25416956]; TXLNA (IntAct/BioGRID) [PMID 21903422, 25416956, 28514442, 32296183, 33961781]; TXLNG (IntAct/BioGRID) [PMID 21903422, 28514442, 33961781]; UBE2I (BioGRID) [PMID 32296183]; USHBP1 (IntAct/BioGRID) [PMID 25416956, 32296183]; UTP14A (IntAct/BioGRID) [PMID 32296183]; VIM (IntAct/BioGRID) [PMID 25416956, 32296183]; VPS52 (IntAct/BioGRID) [PMID 32296183]; WASHC3 (IntAct/BioGRID) [PMID 25416956, 31515488]; ZGPAT (BioGRID) [PMID 33961781]; ZNF20 (IntAct/BioGRID) [PMID 32296183].